Organism: Homo sapiens
Source: ChEA3 tissue library, circulatory
Content: genes co-expressed with the factor in samples of this tissue

Co-expressed genes (300):
VENTXP7, KB-1125A3.13, RP11-321E2.5, IGHV3-29, RP11-104D21.1, RP11-196G18.1, OR1A2, CTD-2526L21.2, NDUFA12P1, OR5AP2, RARRES2P8, RP11-10A2.1, RP11-93B21.1, OR52J2P, TPMTP4, KRTAP22-1, IGLV1-62, RP11-778D9.9, OR4D8P, RP11-490P13.2, DDX39AP1, IQCF4P, RP3-431P23.2, SIGLEC26P, CST9L,
RP11-463J7.3, TRBV21OR9-2, RP11-726G23.12, OR4A42P, MMD2, DUX4L47, TCP11X2, RP11-328P23.3, KRTAP26-1, OR2V2, TMBIM7P, AL357140.1, TRAV8-6, AC023128.2, AF228730.8, RP11-63K6.5, PRAMEF33, PLA2G2E, OR8B10P, USP17L6P, TMCC1P1, RP11-678G14.5, LHFPL7, RP11-665E10.5, IGKV1OR2-2,
RP11-217F16.1, CLPSL1, AC018512.1, STRCP1, AC005682.6, DUX4L26, SDR42E1P5, KRT8P40, OR13C6P, MBD3L1, RP11-396C23.3, SLC25A5P9, GPR139, SLC25A38P1, AL022344.2, CYCSP32, RP11-622C24.1, PATE1, CENPUP1, RP11-299H22.3, PSMC1P6, DEFB123, OR7E121P, OR9A1P, IGLVI-38,
PDIA3P2, SPANXN5, KRT17P3, BAGE5, PRAMEF34P, RP13-77O11.11, UBE2DNL, IGHV2OR16-5, RP11-267M23.5, TRIM49D1, RP11-321E2.10, CTD-3187F8.12, IL9, CEACAMP9, ANKRD36P1, KB-1572G7.5, AC073135.3, MTCO2P23, TRIM53CP, GPHB5, IGHV1OR16-1, AC002075.3, CYCSP49, MTCO2P24, MTND4LP22,
RP3-399J4.1, GBX1, RP11-812E19.13, NGB, RP11-317G22.2, TRAV21, RP11-146D12.5, OR9N1P, ALG3P1, RP11-179H18.8, AC004837.3, RP11-335G20.7, TRAJ57, TUBB8P3, RP11-134G8.2, POLR3KP2, CCL24, OR1L1, RP11-226P1.1, AC255093.1, PPP1R12BP2, TP53TG3B, RP11-252A24.8, RP11-11A9.2, AC003002.4,
CYP2S1, OR52E6, IFNNP, AC092106.2, RFPL3, PGAM1P1, RP11-252I14.2, RP11-242D8.3, PRKXP1, DSTNP5, RP11-215A19.2, MTATP6P3, BOD1L2, RP11-411G2.1, HIGD1AP4, YAP1P1, FAM220BP, CER1, RP11-447E20.1, FGF20, OXGR1, FAM86KP, RP11-460N20.3, OR2AG1, COX6CP12,
CDRT15P1, PPP1R12BP1, RP11-493G17.4, MARK2P6, AWAT1, WFDC9, NUTM2A, TRIM53AP, CTD-2228K2.2, IGHEP2, PDHA2, GOLGA2P3Y, MTND4LP14, RP5-967N21.7, FAM163B, LINC03041, RP11-108K14.8, AC139712.2, FABP1, TSPY5P, RP11-205M3.1, TPTE2P4, RP11-73E17.3, OPN1MW, CTA-313A17.2,
SNRPGP19, AC004006.2, CT47A12, PHB1P5, SPATA31D1, RP11-338L22.3, RP11-123G9.1, AC092580.1, SNRPCP9, MESTP4, OR7E104P, GSTA2, TRAF3IP2, FGFR3P1, MRPL42P2, RP11-345I18.6, RP11-447H19.2, HMGB1P36, HMGN2P23, SLC28A1, DPPA2P4, ELOCP24, C2CD2L, ASCL1, DNM1P32,
RP11-204E4.4, OR2A42, FAM170A, RP11-707E21.1, NEU2, RP11-314N13.10, RP11-82K18.2, PTTG1P1, RP1-179N16.3, KB-226F1.5, NATP, OR1J2, CIAO2AP2, SLC6A15, AC008746.9, RPL7L1P11, RP11-585F1.8, SIMC1, RP11-1007J8.1, HMGB3P15, RP11-1042B17.4, PVALEF, RP11-335E8.1, AL034550.1, MRPS18AP1,
AC006987.5, RP11-455B2.9, DCDC2C, MED15P5, OR6K2, MS4A3, DIRAS3, AKR1B1P6, ACTL6B, NUTM2D, RARRES2P1, AC090958.5, PDPN, RSPO4, RP11-84O12.3, SIGLEC16, CTD-2010I16.1, ZNF442, PPP1R26P4, COL6A4P2, TACR2, AK3P5, RP11-554D15.2, CH507-254M2.4, CLDN2,
ST6GALNAC4P1, GGN, TCHHL1, GS1-124K5.10, CYP4F2, RP11-350J20.9, ASPH, AC005488.11, UGT2B24P, RP11-643G16.3, TP53TG3, RPS21P1, AC002553.4, FTHL18P, LGALS7, MAP1LC3P, ABCB4, SPO11, GAPDHP45, CNGA4, UGT2B29P, CHAD, NSG2, SHISA7, OR5AL1,
AGAP13P, DNM1P28, TRIM64EP, SSU72P6, USP9YP26, CD79A, KLK14, MRPL57P3, PFN1P6, USH1C, GGT8P, PF4, RP11-266L9.3, SLC47A1P1, AC104772.1, MSRB1P1, OR5BP1P, TREML4, RP11-983G14.5, OR4G2P, SSX9P, AC132008.1, NBPF21P, NPIPB11, PRAMEF8

Transcription factor: ASCL3 (achaete-scute family bHLH transcription factor 3)
